Organism: Canis lupus familiaris
Source: Gene Ontology annotations
Aspect: biological process
Evidence codes: IBA biological aspect of ancestor; IEA electronic annotation

Genes annotated directly (1):
- MBOAT2 (membrane bound O-acyltransferase domain containing 2): involved in, IBA

Genes annotated directly: involved in, IEA (5):
- LPCAT2 (lysophosphatidylcholine acyltransferase 2)
- LPCAT3 (lysophosphatidylcholine acyltransferase 3)
- LPCAT4 (lysophosphatidylcholine acyltransferase 4)
- MBOAT7 (membrane bound O-acyltransferase domain containing 7)
- PLA2G2F (phospholipase A2 group IIF)

GO term: phosphatidylcholine acyl-chain remodeling
Remodeling the acyl chains of phosphatidylcholine, through sequential deacylation and re-acylation reactions, to generate phosphatidylcholine containing different types of fatty acid acyl chains.
Identifier: GO:0036151
Synonyms: phosphatidylcholine acyl-chain remodelling
Parent terms: is a phosphatidylcholine metabolic process
